Disease: familial dysautonomia
Species: Rattus norvegicus
Database: Rat Genome Database disease ontology annotations
Description: A hereditary sensory and autonomic neuropathy characterized by progressive degeneration of sensory and autonomic neurons with congenital or neonatal onset resulting in impaired pain and temperature perception and profound dysautonomia that has material basis in homozygous or compound heterozygous mutation in the ELP1 gene on chromosome 9q31. Common signs and symptoms include gastrointestinal dysfunction with vomiting crises, recurrent aspiration pneumonia, altered sensitivity to pain and temperature, extreme blood pressure variability with postural hypotension, hypotonia, decreased or absent deep tendon reflexes, decreased taste and absence of fungiform papillae of the tongue, alacrima, and early or sudden death.
Identifier: DOID:11589
Synonyms: dominant hereditary sensory neuropathy, type 3; dominant hereditary sensory neuropathy, type III; DYS; familial autonomic nervous dysfunction; FD; hereditary and autonomic neuropathy, type III
Parent terms: is a hereditary sensory and autonomic neuropathy; is a autosomal recessive disease; is a syndrome; is a Primary Dysautonomias
Evidence codes: ISO sequence orthology; ISS sequence or structural similarity

Genes annotated directly (1):
- Elp1 (elongator acetyltransferase complex subunit 1): ISO from CTD; ISO from OMIM; ISO from ClinVar PMID:11179008; 3 more
